# generalized dystonia

Organism: Caenorhabditis elegans
Source: Alliance of Genome Resources disease annotations
Evidence codes: IEA electronic annotation

A dystonia that affects most or all of the body.

Associated genes (4):
- ooc-5 (Torsin-like protein): implicated via orthology, IEA based on TOR1A (Hsa)
- tor-2 (Torsin): implicated via orthology, IEA based on TOR1A (Hsa)
- tor-1 (Torsin): implicated via orthology, IEA based on TOR1A (Hsa)
- unc-2 (Voltage-dependent calcium channel type A subunit alpha-1): implicated via orthology, IEA based on Cacna1a (Mmu)

Further genes annotated to more specific terms (3):
ben-1, tbb-4, tbb-1

Identifier: DOID:0050835
Synonyms: fragments of torsion dystonia; idiopathic familial dystonia; idiopathic non-familial dystonia; symptomatic torsion dystonia
Parent terms: is a dystonia
Child terms with annotated genes: Dystonia Musculorum Deformans (6)
